Organism: Homo sapiens
Source: Harmonizome dataset GeneSigDB Published Gene Signatures
Set type: PubMedID
Association: gene-PubMedID associations by PubMedID of publication reporting gene signature
Measurement: association by data aggregation

Genes (63):
RRAGA, NLN, TOPBP1, HLA-E, ADORA2A, DSP, ZYG11B, RASGRF1, COCH, GFAP, SERPINA3, RHPN2, KCNAB2, PGAM2, HTR5BP, MOBP, CCN3, TAC1, OXT, IQGAP2, TAX1BP1, MYH7, NNAT, OCEL1, APOD,
MAPK1, C5orf34, PRDX2, PLP1, FAM32A, CRLF1, LCT, PENK, XDH, CAP1, SEC24B, DCN, IL4, MAB21L2, SNCG, RALY, RPS11, PGLYRP1, ZBTB25, CXCL12, CBX1, SNRPD3, CAMK2D, LYZ, ANLN,
NR4A2, C4B, ARCN1, NEUROD6, SGK1, EPHA7, MAG, SH3RF1, PLIN4, VARS1, MYOC, CRYM, CCL21

Set: 15459177-Table1
Study: PMID:15459177
Link: http://genesigdb.org/genesigdb/signaturedetail.jsp?signatureId=15459177-Table1
